Organism: Homo sapiens
Source: Enrichr library Rare Diseases GeneRIF ARCHS4 Predictions
Set type: genes associated with a disease
Resource: https://www.ncbi.nlm.nih.gov/gene/about-generif

Genes (200):
AC012314.1, AC012314.2, AC012314.3, AC012314.4, AC012314.5, AC012314.6, ANAPC11, ANP32B, APRT, ATP5F1E, ATP5MC2, ATP5MF, ATP5MG, ATP5MJ, ATP5PD, ATP5PF, ATP5PO, BANF1, BTF3, C19orf53, CENPW, CHCHD1, CHCHD3, CKS1B, COMMD6,
COX4I1, COX5A, COX5B, COX6B1, COX7C, COX8A, COXFA4, DDX54, DHFR, DUT, ECI1, EEF1A1, EEF1B2, EEF1D, EEF1G, EIF3E, EIF3G, EIF3H, EIF3K, ELOB, ERH, FAU, FBL, HINT1, HNRNPD,
IMPDH2, LRRC75A, LSM2, LSM3, LSM4, MRPL11, MRPL20, MRPL21, MRPL51, NACA, NDUFA11, NDUFA2, NDUFB1, NDUFB4, NDUFS5, NDUFS6, NHP2, NME1, NME2, NOB1, NOP10, NOP53, NPM3, PA2G4, PCLAF,
PDCD2, PFDN5, POLR2F, POLR2L, PPIH, PRDX6, PTMA, RACK1, RBIS, RCC1, RFXANK, RNF181, ROMO1, RPL10, RPL10A, RPL11, RPL12, RPL13, RPL13A, RPL14, RPL15, RPL17, RPL18, RPL18A, RPL19,
RPL21, RPL22, RPL22L1, RPL23, RPL23A, RPL24, RPL26, RPL27, RPL27A, RPL28, RPL29, RPL30, RPL31, RPL32, RPL34, RPL35, RPL35A, RPL36, RPL36A, RPL36AL, RPL37, RPL37A, RPL38, RPL39, RPL3P4,
RPL4, RPL41, RPL5, RPL6, RPL7, RPL7A, RPL8, RPL9, RPL9P8, RPLP0, RPLP1, RPLP2, RPS10, RPS11, RPS12, RPS13, RPS14, RPS15, RPS15A, RPS16, RPS17, RPS18, RPS19, RPS2, RPS20,
RPS23, RPS24, RPS25, RPS26, RPS27, RPS27A, RPS28, RPS29, RPS2P5, RPS3, RPS3A, RPS4X, RPS5, RPS6, RPS7, RPS8, RPS9, RPSA, RTRAF, SEM1, SERF2, SF3B5, SF3B6, SLC25A6, SLIRP,
SNRPA, SNRPC, SNRPD1, SNRPD2, SNRPD3, SNRPF, SNRPG, SSBP1, TIMM13, TIMM8B, TMA7, TMEM256, TMEM258, TOMM6, TOMM7, TPRKB, TPT1, TRMT112, UBA52, UBL5, UQCR10, UQCRB, UQCRH, UQCRQ, UROD

Gene set: Diamond-Blackfan anemia
